# development of animal secondary female sexual characteristics

Organism: Bos taurus
Source: Gene Ontology annotations
Aspect: biological process
Evidence codes: ISS sequence or structural similarity

The process whose specific outcome is the progression of the secondary female sexual characteristics over time, from their formation to the mature structures. In female mammals, examples include growth of axillary and pubic hair, breast development and menstrual periods. Their development occurs in response to sex hormone secretion.

Genes annotated directly (2):
- STAT5A (signal transducer and activator of transcription 5A): involved in, ISS
- STAT5B (signal transducer and activator of transcription 5B): involved in, ISS

Identifier: GO:0046543
Synonyms: development of secondary female sexual characteristics; development of secondary female sexual characteristics, sensu Metazoa
Parent terms: is a development of animal secondary sexual characteristics; part of female sex differentiation
